Organism: Homo sapiens
Source: Enrichr library Virus-Host PPI P-HIPSTer 2020
Set type: human proteins that interact, or are predicted to interact, with a virus or viral protein
Resource: http://phipster.org/

Genes (26):
APP, ATM, BRCA1, ELAVL1, FN1, GRB2, NPM1, SFN, SIRT1, SQSTM1, SRC, STAT3, SUMO1, TAP2, TERF1, TERF2, TK1, UBC, VCAM1, VCP, YWHAB, YWHAE, YWHAG, YWHAH, YWHAQ,
YWHAZ

Gene set: Human papillomavirus 134 E1 (gene: E1)
